Organism: Gallus gallus
Source: Gene Ontology annotations
Aspect: biological process
Evidence codes: IEA electronic annotation

Genes annotated directly: involved in, IEA (5):
JAK1, LOC107055197, STAT3, IL20RA, IL20RB

GO term: interleukin-19-mediated signaling pathway
The series of molecular signals initiated by interleukin-19 binding to its receptor on the surface of a target cell, and ending with the regulation of a downstream cellular process, e.g. transcription.
Identifier: GO:0140854
Synonyms: IL19-mediated signalling pathway
Parent terms: is a cytokine-mediated signaling pathway
